Organism: Mus musculus
Source: Rat Genome Database disease ontology annotations
Evidence codes: IDA direct assay; IEP expression pattern; IMP mutant phenotype; ISO sequence orthology

Genes annotated directly (76):
- Hmox1 (heme oxygenase 1): ISO PMID:12182912
- Ahcy (S-adenosylhomocysteine hydrolase): susceptibility, ISO PMID:18635682
- Ftl1 (ferritin light polypeptide 1): ISO from ClinVar PMID:18414213
- Folh1 (folate hydrolase 1): susceptibility, ISO PMID:18635682
- Postn (periostin, osteoblast specific factor): IEP PMID:24260297; ISO PMID:24260297
- Mmp9 (matrix metallopeptidase 9): ISO PMID:16432074; ISO from CTD PMID:17196988 | severity, ISO PMID:16432074 | treatment, ISO PMID:21256058
- Fasl (Fas ligand): ISO PMID:15238617
- Mmp2 (matrix metallopeptidase 2): ISO PMID:15238617; ISO PMID:15300177; ISO PMID:20016209 | treatment, ISO PMID:21256058; ISO PMID:24484904
- Mmp14 (matrix metallopeptidase 14 (membrane-inserted)): ISO PMID:11877705; ISO PMID:15300177; ISO from CTD PMID:19010778
- Mapk8 (mitogen-activated protein kinase 8): IDA PMID:16311603
- Gatm (glycine amidinotransferase (L-arginine:glycine amidinotransferase)): ISO PMID:22797469
- Nos2 (nitric oxide synthase 2, inducible): ISO PMID:15800493
- H2-Aa (histocompatibility 2, class II antigen A, alpha): ISO PMID:17182961
- Cav1 (caveolin 1, caveolae protein): IMP PMID:24329494
- Il1b (interleukin 1 beta): ISO PMID:15238617
- Ezh2 (enhancer of zeste 2 polycomb repressive complex 2 subunit): ISO PMID:31028191
- Gpx3 (glutathione peroxidase 3): treatment, IEP PMID:21530968; IEP PMID:24337353
- Ace (angiotensin I converting enzyme): treatment, ISO PMID:24602481
- Eln (elastin): ISO PMID:15944607 | treatment, ISO PMID:18585885
- Mmp13 (matrix metallopeptidase 13): ISO PMID:15156361
- Itgav (integrin alpha V): ISO PMID:16809548
- Crp (C-reactive protein, pentraxin-related): ISO PMID:30004237
- Casp3 (caspase 3): ISO PMID:15238617
- Pon1 (paraoxonase 1): susceptibility, ISO PMID:18635682
- Mmp12 (matrix metallopeptidase 12): ISO PMID:16115023
- Serpine1 (serine (or cysteine) peptidase inhibitor, clade E, member 1): ISO PMID:20554458
- Mthfr (methylenetetrahydrofolate reductase): ISO PMID:17398378
- Fto (FTO alpha-ketoglutarate dependent dioxygenase): ISO PMID:32042813
- Mtrr (5-methyltetrahydrofolate-homocysteine methyltransferase reductase): susceptibility, ISO PMID:18635682
- Il10 (interleukin 10): ISO PMID:15238617
- Nr1h3 (nuclear receptor subfamily 1, group H, member 3): ISO PMID:16311343
- Ifng (interferon gamma): ISO PMID:15238617
- H2-Eb1 (histocompatibility 2, class II antigen E beta): ISO PMID:16879749
- Col3a1 (collagen, type III, alpha 1): ISO from ClinVar PMID:21637106
- Pla2g7 (phospholipase A2, group VII (platelet-activating factor acetylhydrolase, plasma)): ISO PMID:11807372
- P2ry12 (purinergic receptor P2Y, G-protein coupled 12): ISO PMID:19028049
- Mmp3 (matrix metallopeptidase 3): ISO PMID:15238617
- Agt (angiotensinogen): ISO from CTD PMID:16514081
- Sell (selectin, lymphocyte): IMP PMID:15998669
- Mir363 (microRNA 363): ISO PMID:31028191
- Ptgs2 (prostaglandin-endoperoxide synthase 2): ISO from CTD PMID:16514081
- Smad3 (SMAD family member 3): ISO from ClinVar
- Mmp1a (matrix metallopeptidase 1a (interstitial collagenase)): ISO PMID:16293969
- Agtr1a (angiotensin II receptor, type 1a): IEP PMID:18451329; ISO from CTD PMID:22539767
- Ccl2 (C-C motif chemokine ligand 2): ISO PMID:18482727
- Kng1 (kininogen 1): ISO PMID:15238617
- Myh11 (myosin, heavy polypeptide 11, smooth muscle): ISO PMID:30004237
- Mtr (5-methyltetrahydrofolate-homocysteine methyltransferase): susceptibility, ISO PMID:18635682
- Col11a1 (collagen, type XI, alpha 1): ISO from ClinVar PMID:17182944
- Nnmt (nicotinamide N-methyltransferase): susceptibility, ISO PMID:18635682
- Mthfd1 (methylenetetrahydrofolate dehydrogenase (NADP+ dependent), methenyltetrahydrofolate cyclohydrolase, formyltetrahydrofolate synthase): susceptibility, ISO PMID:18635682
- Lox (lysyl oxidase): ISO PMID:10965315
- Mmp8 (matrix metallopeptidase 8): ISO PMID:16432074 | severity, ISO PMID:16432074
- Dapk1 (death associated protein kinase 1): ISO from CTD PMID:34796763
- Ncf1 (neutrophil cytosolic factor 1): ISO from CTD PMID:16864727
- Tgfbr1 (transforming growth factor, beta receptor I): ISO from ClinVar PMID:25741868
- Itgam (integrin alpha M): ISO PMID:33749307 | ameliorates, IMP PMID:33749307
- Ace2 (angiotensin converting enzyme 2): ISO from CTD PMID:25301841
- Tyms (thymidylate synthase): susceptibility, ISO PMID:18635682
- Csf2 (colony stimulating factor 2 (granulocyte-macrophage)): ISO PMID:15238617 | severity, ISO PMID:15010288
- Il4 (interleukin 4): ISO PMID:15238617
- Sort1 (sortilin 1): ISO PMID:28698188
- Adm (adrenomedullin): ISO PMID:16524566
- Slc19a1 (solute carrier family 19 (folate transporter), member 1): susceptibility, ISO PMID:18635682
- Flna (filamin, alpha): ISO from ClinVar
- Ehf (ets homologous factor): treatment, ISO PMID:14662712
- Fbn1 (fibrillin 1): ISO from ClinVar PMID:25741868
- Mylk (myosin, light polypeptide kinase): ISO from ClinVar PMID:28492532
- Nono (non-POU-domain-containing, octamer binding protein): ameliorates, IMP PMID:31512366
- Gpx1 (glutathione peroxidase 1): treatment, IEP PMID:21530968; IEP PMID:24337353
- Parp1 (poly (ADP-ribose) polymerase family, member 1): ISO from CTD PMID:30354818
- Mmp1b (matrix metallopeptidase 1b (interstitial collagenase)): ISO PMID:16293969
- Dab2ip (disabled 2 interacting protein): ISO from CTD PMID:20622881; ISO PMID:20622881; ISO PMID:31028191 | sexual dimorphism, ISO PMID:28698188
- Timp4 (tissue inhibitor of metalloproteinase 4): ISO PMID:15238617
- Apoe (apolipoprotein E): IMP PMID:10841519 | disease progression, ISO PMID:10848855
- Sod2 (superoxide dismutase 2, mitochondrial): ISO from CTD PMID:17196988; ISO PMID:17196988

Shown not to apply (3):
- Mmp12 : no association, ISO PMID:16082623
- Mmp13 : no association, ISO PMID:15944607
- Mmp2 : no association, ISO PMID:16458924

Disease: abdominal aortic aneurysm
An aortic aneurysm that is located in the abdominal aorta.
Identifier: DOID:7693
Synonyms: AAA
Parent terms: is a aortic aneurysm
